microRNA set: costamere (GO:0043034)
Species: Mus musculus
Database: miEAA, GO Annotations indirect mature

microRNAs (51):
mmu-miR-181a-5p, mmu-miR-466d-5p, mmu-miR-362-5p, mmu-miR-9-5p, mmu-miR-466i-5p, mmu-miR-669m-5p, mmu-miR-466h-5p, mmu-miR-5123, mmu-miR-324-3p, mmu-miR-592-5p, mmu-let-7b-5p, mmu-miR-758-3p, mmu-miR-210-3p, mmu-miR-3473c, mmu-miR-3065-5p, mmu-miR-297a-5p, mmu-miR-343, mmu-miR-223-3p, mmu-miR-34c-5p, mmu-miR-204-5p, mmu-miR-466k, mmu-miR-541-5p, mmu-miR-216a-5p, mmu-miR-216b-5p, mmu-miR-149-5p,
mmu-miR-1897-5p, mmu-miR-669n, mmu-miR-466m-5p, mmu-miR-211-5p, mmu-miR-24-3p, mmu-miR-425-5p, mmu-miR-876-5p, mmu-miR-340-5p, mmu-miR-31-5p, mmu-miR-7b-5p, mmu-miR-335-3p, mmu-miR-669b-5p, mmu-miR-15a-5p, mmu-miR-466j, mmu-miR-466l-5p, mmu-miR-136-5p, mmu-miR-129-5p, mmu-miR-17-5p, mmu-miR-124-3p, mmu-miR-34a-5p, mmu-miR-34b-5p, mmu-miR-26a-5p, mmu-miR-466f, mmu-miR-30e-5p, mmu-miR-466n-5p,
mmu-miR-199a-3p
